Organism: Rattus norvegicus
Source: miEAA, GO Annotations mature

microRNAs (2):
rno-miR-222-3p rno-miR-221-3p

microRNA set: positive regulation of Schwann cell proliferation involved in axon regeneration (GO:1905046)
